Organism: Homo sapiens
Source: Probes & Drugs

Targets (4):
- S1PR1 (sphingosine-1-phosphate receptor 1): antagonist; biochemical pActivity 8.04; cellular pActivity 7.52
- S1PR3 (sphingosine-1-phosphate receptor 3): antagonist; biochemical pActivity 6.52; cellular pActivity 6.52
- S1PR4 (sphingosine-1-phosphate receptor 4): cellular pActivity 5.21
- S1PR5 (sphingosine-1-phosphate receptor 5): partial agonist; biochemical pActivity 7.5; cellular pActivity 7.48

Compound: VPC44116
